positive regulation of cell division (GO:0051781)
Caenorhabditis elegans, WormEnrichr library GO Biological Process AutoRIF Predicted zscore

Set type: genes predicted for the term from their co-expression with genes already linked to it

Genes (200):
F23D12.2, emb-5, mip-2, phf-10, C50F2.2, set-14, pola-1, meg-3, Y48G1C.8, sel-5, hel-1, ccep-97, ced-4, sur-2, zyg-12, mtm-3, orc-4, K09E3.7, F12F6.1, ari-1.4, tag-266, mre-11, wnk-1, gls-1, ubr-5,
cdl-1, ztf-8, ifet-1, zif-1, jmjd-2, ulp-2, npp-10, rcor-1, maco-1, usp-48, trcs-2, citk-1, apr-1, T24D1.2, wdr-20, tpxl-1, marc-3, sumv-1, cdt-2, gsox-1, rnr-1, F10E9.3, ced-3, mcm-2, mex-1,
tlk-1, let-711, dsh-2, pcmd-1, swsn-2.2, isw-1, citk-2, Y119C1A.1, xpo-1, trul-1, spn-4, unc-40, hmp-2, C49F5.6, athp-1, wdr-5.3, F31F6.2, apx-1, glp-1, daf-18, mex-5, mel-28, npp-14, efl-1, mex-6,
ced-9, D1044.6, unc-61, lex-1, wee-1.3, R10E4.11, egg-3, swsn-7, ing-3, par-3, smc-4, jhdm-1, brf-1, htz-1, sup-17, meg-1, pqe-1, mbtr-1, act-2, picc-1, clsp-1, mrg-1, hcp-6, pole-1, ctf-4,
tam-1, kle-2, him-1, F26G1.1, lin-54, srgp-1, pbrm-1, mbk-2, ergo-1, pup-2, fcd-2, cpb-3, bltp-2, drsh-1, smc-3, W06B4.1, cyk-4, dpy-28, asd-1, nemp-1, gon-4, top-2, fsn-1, mcm-7, ccr-4,
pqn-59, meg-4, unc-59, W04A8.6, gld-3, nefr-1, let-418, rga-3, npp-7, C50B6.3, hat-1, W03C9.2, hrde-1, attf-2, rsa-2, C50E3.5, scc-1, dscc-1, unc-71, lin-36, hcp-1, mcm-10, F59E12.9, scc-3, tres-1,
puf-5, capg-1, nasp-2, gon-14, zen-4, usip-1, sgo-1, cbd-1, hsr-9, pig-1, Y77E11A.7, sqv-5, icp-1, lsd-1, panl-3, lag-1, puf-6, rict-1, aho-3, mig-5, C08F8.3, num-1, tim-1, orc-1, rif-1.1,
nrd-1, sin-3, set-21, pold-1, kin-4, pqn-20, dcap-2, mes-1, dpff-1, meg-2, rfc-3, swsn-4, rbr-2, lat-1, dnsn-1, csb-1, ani-1, mei-1, cpg-1, ceh-38, npp-8, mes-4, plk-1, mcd-1, mcm-3
